Lathyrus sativus: curated Gene Ontology annotations
Source: UniProt-GOA
Evidence codes: IDA direct assay

negative regulation of endopeptidase activity (biological process, GO:0010951)
- B3EWN8 (Bowman-Birk type proteinase inhibitor 4): involved in, IDA PMID:21647515
- P86701 (Bowman-Birk type proteinase inhibitor 1): involved in, IDA PMID:21647515
- B3EWN7 (Bowman-Birk type proteinase inhibitor 3): involved in, IDA PMID:21647515
- B3EWN6 (Bowman-Birk type proteinase inhibitor 2): involved in, IDA PMID:21647515

negative regulation of serine-type endopeptidase activity (biological process, GO:1900004)
- C0HKB4 (Bowman-Birk type proteinase inhibitor 1a): involved in, IDA PMID:23064155
- P86932 (Bowman-Birk type proteinase inhibitor 2a): involved in, IDA PMID:23064155

calcium ion binding (molecular function, GO:0005509)
- D4AEP7 (Albumin-2): enables, IDA PMID:20147493

heme binding (molecular function, GO:0020037)
- D4AEP7: enables, IDA PMID:20147493

serine-type endopeptidase inhibitor activity (molecular function, GO:0004867)
- B3EWN8: enables, IDA PMID:21647515
- P86701: enables, IDA PMID:21647515
- B3EWN7: enables, IDA PMID:21647515
- C0HKB4: enables, IDA PMID:23064155
- P86932: enables, IDA PMID:23064155
- B3EWN6: enables, IDA PMID:21647515
